GeneRIF Biological Term Annotations
Organism: Homo sapiens
Source: Harmonizome
Statements describing functions of genes distilled from biomedical publications

o13: CD34, CD99
hyaloid: ATOH7, TGFB2
s100a8s100a9: S100A8, S100A9
pilus: CAV1, CD46, TLR2
  A proteinaceous hair-like appendage on the surface of bacteria ranging from 2-8 nm in diameter. (Gene Ontology, GO_0009289)
synapsis: PARP1, REC8, SYCE2, TEX12
  The meiotic cell cycle process where side by side pairing and physical juxtaposition of homologous chromosomes is created during meiotic prophase. Synapsis begins when the chromosome arms begin to pair from the clustered telomeres and ends when synaptonemal complex or linear element assembly is complete. (Gene Ontology, GO_0007129)
entecavir: AFP, COL3A1, TLR3
tah: GZMA, VDR
frontonasal: ALX3, ALX4, TGIF1, ZSWIM6
mirtazapine: ADRA2A, AKR1C4, BDNF, CREB1, MAOA, MAOB
  A tetracyclic antidepressant that has formula C17H19N3. (Chemical Entities of Biological Interest Ontology, CHEBI_6950)
villonodular: CSF1, MMP1, MMP9
angiomatoid: CREB1, EWSR1
myo5arab3a: MYO5A, RAB3A
acacetin: MAPK14, SELE, STAT1, STAT3, VEGFA
colo: CDH1, GSTA2, MAPK1, PRKCD, RB1, STAT1
cellulitis: CAMP, DEFB4A
mns: CYP2D6, DRD2, GDNF, GYPB, PMP22, SOD1
glucosylceramidase: GBA1, GBA2
nk3: TACR1, TACR3
quinolinic: APP, IDO1, LGALS3, TDO2
pipk: AP2M1, PIP5K1C, RAC1
pax6s: CACNB3, PAX6
pki587: MTOR, PIK3CG
flower: ELANE, SFTPA1
  The reproductive structure of the anthophyta or angiosperms. (Experimental Factor Ontology, EFO_0001024)
p230: GCC1, GCC2, GOLGA1, GOLGA4, MACF1
stickler: COL11A1, COL11A2, COL2A1, COL9A1, COL9A2
neurobeachin: DLG3, NBEA
mirna584: MIR1290, MIR584
s81: AR, CACNA1D, CDK9
hole: ANGPT2, AOC3, BCHE, ESD, TTR, VEGFA
delta4: DLL4, DTL, POLD4, SF3B1
